# abnormal IgM level

Organism: Mus musculus
Source: Mouse Genome Informatics, Mammalian Phenotype annotations of single-gene genotypes

deviation from the normal levels of immunoglobulin class M level

Genes whose perturbation gives this phenotype (1):
- B4galt1 (UDP-Gal:betaGlcNAc beta 1,4- galactosyltransferase, polypeptide 1): B4galt1<tm1Yiw>/B4galt1<tm1Yiw> PMID:17255313

Further genes annotated to more specific terms (224):
Abcb1a, Adgrg3, Aicda, Apoe, Arhgef1, Arid3a, Ash1l, Atm, Atp11c, B2m, Bach2, Bank1, Batf, Bcl10, Bcl2l11, Bcl3, Bcl6, Birc3, Blm, Blnk, Bmi1, Btk, C9orf72, Card11, Ccdc171,
Ccr6, Cd19, Cd207, Cd209b, Cd22, Cd28, Cd36, Cd4, Cd40, Cd6, Cd69, Cd72, Cd74, Cd79a, Cd79b, Cd81, Cd83, Ciita, Cr2, Ctss, Cxcr4, Cyld, Dapp1, Dbnl, Dclre1c,
Dkk3, Dlk1, Dock8, Dok1, Dok3, Dusp22, Ebf1, Efhd2, Elmo1, Fas, Fasl, Fcer2a, Fcgr2b, Fcmr, Fgl2, Flt3l, Fnip1, Foxp3, Fyn, Gabpb2, Gadd45a, Gapt, Ggta1, Gimap1, Gimap5,
Gm40600, Gmfg, Gnai2, H2, H2-Ab1, Hdac6, Hoxc4, Hr, Hrh1, Icosl, Ifih1, Ifit2, Ifng, Igh, Igh-8, Igh-J, Igha, Ighm, Ikzf3, Il13, Il15, Il17a, Il2rb, Il2rg, Il4,
Il5ra, Il6st, Inpp5d, Irf4, Itgb2, Jak1, Jak3, Jchain, Klra8, Lama2, Lat, Lck, Lig4, Lmbr1l, Lpxn, Lta, Ltb, Ly86, Lyn, m1Nish, Malt1, Man2a1, Map3k14, Map4k3, Mark2,
Mavs, Mbl1, Metrnl, Mir150, Mir155, Mlh1, Mtor, Nedd4, Nfatc1, Nfe2l2, Nfkb1, Nfkb2, Nfkbid, Nfkbie, Nhej1, Niban3, Nipal3, Npy1r, Nudcd3, Pax5, Pdcd1, Pdcd1lg2, Pik3ap1, Pik3c2a, Pik3cd,
Pitx3, Pkn1, Plcg2, Plcl2, Pld4, Pnp, Polq, Pou2af1, Pou2f2, Pparg, Prkcb, Prkcd, Prkd2, Prkdc, Ptgs2, Ptpn22, Ptpn6, Pttg1, Rac2, Rag1, Rag2, Rasgrp1, Rel, Relb, Rfx5,
Rgs13, Rnf128, Ro60, Rorc, Rragc, Ruvbl2, Samsn1, Sash3, Sfn, Sh2d1a, Sh2d3c, Sh3bp2, Sharpin, Siglec1, Siglecg, Skap2, Son, Spi1, Spib, Sppl2a, Stat6, Sting1, Stk4, Syk, Tank,
Tbx21, Tcirg1, Tlr7, Tlr8, Tnf, Tnfrsf13b, Tnfrsf13c, Tnfrsf21, Tnfsf13, Tnfsf13b, Tnip1, Traf5, Ung, Vav1, Vav2, Vsir, Was, Wipf1, Xrcc6, Zc3h12a, Zc3h12c, Zeb1, Zfp318, Zfp574

Identifier: MP:0020180
Parent terms: is a abnormal immunoglobulin level
Child terms with annotated genes: decreased IgM level (115); increased IgM level (133)
